Organism: Homo sapiens
Source: miEAA, miRPathDB Reactome mature

microRNAs (15):
hsa-miR-301a-3p, hsa-miR-223-3p, hsa-miR-4295, hsa-miR-877-5p, hsa-miR-29b-3p, hsa-miR-34a-5p, hsa-miR-130a-3p, hsa-miR-301b-3p, hsa-miR-454-3p, hsa-miR-653-5p, hsa-miR-3666, hsa-miR-130b-3p, hsa-miR-2054, hsa-miR-6716-5p, hsa-miR-23b-3p

microRNA set: Regulation of TNFR1 signaling
